MYOFIBROBLAST
Homo sapiens, Enrichr library ARCHS4 Tissues

Set type: genes most highly and specifically expressed in a cell line or tissue across uniformly processed public RNA-seq samples
Resource: http://amp.pharm.mssm.edu/archs4

Genes (2314):
WIPI1, BYSL, ACTB, ZNF777, RUMY3, GLYATL1P2, GARIN5B, LMOD1, ARHGAP42, ADAMTS5, ZAR1L, SH3PXD2A, ACTN1, SLC4A3, MMP23B, LYPD6, KHDRBS3, CEP170B, MEMO1P1, AFAP1L2, ARHGEF33, SLC4A2, STXBP6, FOXL1, MPP3,
DNLZ, TRIM47, PRRX2, NR2E3, TNFRSF12A, FBLN5, PLPPR3, ABCC4, UBE2Q2P6, NRTN, AGRN, TSNAX-DISC1, OR1H1P, SERTAD4, CNTN3, ZNF602P, ARL5AP3, CD44, GFRA1, PSG4, OR7A5, MYL4, B4GALNT4, PLEKHH2, SLC16A14,
PIEZO2, ID1, TUBB6, HMGB3P20, UCN2, RUSC2, RPS23P2, FLYWCH2, HOXB6, UPK1A, PSMC1P5, MBLAC1, PHETA2, GJA5, ATN1, KREMEN2, INO80B-WBP1, CLDN23, SAMD14, ABCC3, KCTD11, RGS9BP, GLYATL2, CST4, GNRH2,
TRBV7-5, MYL3, TMED10P1, FHL2, CAV1, H2BP2, CST2, KCTD9P3, MGAT4B, LRRN4CL, DNAJC6, JPH2, HOXA6, PCDHGC3, ANKRD1, OR5B2, RTN4RL1, CETN4P, TMEM253, CSGALNACT2, CARD10, RPS15AP36, PCDHGB3, TTLL11, A2M,
NRSN2, ALDH1L2, KRT40, SIX5, NPAS1, CDRT15P1, ZNF703, USP43, GLT8D2, BOC, MYPOP, H2AX, SSTR1, FOXO3B, MARCHF4, KHSRPP1, RPSAP41, RHOQP1, ADAMTSL5, ELL3, OR2W3, LAMB1, PRAF2, TXNRD1, ARHGEF25,
EFNA4, SLC25A1P1, KCNMB3P1, CIMAP1C, LIFR, CCN2, ZDHHC8, COL16A1, PRSS23, WWC2, IKBKGP1, PLAUR, AVPI1, PCDHB12, INSYN2B, NCKAP5, ADAT3, SLC35C1, WNT16, CCL26, FILIP1L, TRIM80P, ADGRG6, KRTAP2-3, HMGN1P18,
HK2, PCDHB3, NNMT, TMEM31, TPM2, KCND3, PCDHGA2, CCDC134, NHLRC4, SNAPC2, DIO2, CTXN1, ELFN2, C1QTNF5, KMT5AP1, CCDC116, FST, WFIKKN1, DCN, PLCB4, SOWAHD, METTL27, VPS37D, INPP1, VAX2,
L1CAM, GPX8, MMP19, BMP4, TRHDE, EMILIN1, RAB34, AIFM2, EVC, SAMD12, RPS6KA4, SPATA2L, ACRV1, PTCHD3P1, SSR4P1, H2BP1, GRIN3B, CMKLR1, SPARC, OR7E47P, CST6, TMEM89, PDGFC, CLEC12B, SMURF2P1,
BEND3P3, HOXB8, KRT8P3, PDPN, ODAD2, GPRC5A, KAZALD1, PSG6, OLFML3, MTFR2, CAV2, ZNF653, CPTP, LINC01556, TOR1B, LHFPL1, TMEM244, VN1R48P, RGS11, C1QTNF1, GDF15, SLC1A5, COL3A1, DZIP1L, PKD1L1,
RASL11A, FAM171A1, MYO1C, HSPB1P1, PCDHB5, SPRED2, ITGA11, MOCS1, BCAR1, SLC26A1, RNF39, URAHP, CALU, TBC1D3, GNB3, SHC4, HBD, LYG1, KCNE2, ARHGEF17, EIF4HP2, MAP1LC3A, CICP7, RBPMS2, COL13A1,
CBX8, SNAI2, CDH24, S100A13, IL6, CGB7, UCP3, S100A3, SLC27A4, TTC9, SAC3D1, PTPRU, PORCN, MSC, PPT2-EGFL8, MATN4, PROCR, GPR17, ADGRB2, FERMT1, FCRLB, RND3, TSHB, GLIS2, FBXL22,
HOXA13, MAP1A, TSSK5P, CKAP4, CHST3, C1GALT1C1L, HNRNPA1P33, RPL23AP81, NYNRIN, RTP4, CACNG6, TCEA1P4, CDC42EP1, FOXF2, DUSP14, P3H3, FKBP9, LRRIQ3, THBS1, SLC6A6, CADM4, PDE9A, TM4SF1, TRL-AAG2-3, NBL1,
CSPG4, KIAA1755, CCDC71, DKK3, ADRA1D, HS6ST1, SLC35E1P1, SRGAP2D, HES7, LRCOL1, CCDC78, CYP51A1P2, HYAL2, ELOVL4, FBN1, RIN1, TMSB4XP6, CTSLP1, ADAMTS14, KIF20A, CHRNA1, UBALD1, SUSD2, MMP23A, NHLRC1,
TMED10P2, LRRC38, SLC9A3, KRT8P46, PHLDA1, ADAMTS1, CASP1, IL13RA2, FOXM1, ANKRD52, DOHH, NRG1, PTPN21, CTSZ, COP1P1, TRIM6-TRIM34, CASP12, RPSAP52, SIRPA, CIMIP2B, HSPA2, TNNC1, MICAL2, POTEJ, BDNF,
NR2F6, HS6ST1P1, HOXD8, GNL3LP1, ERFE, TP73, GEMIN8P4, HOXD9, CCDC85B, SLC4A11, RHBDF1, PSPHP1, MFGE8, IFNA20P, TMEM185B, CDKL4, TEX101, COL6A3, SERPINB7, C2CD2, NALF1, SHISA3, SNAI1, TUBB2BP1, CACNG4,
NECTIN3, HR, SMURF2, SLC52A2, TIMP3, PTHLH, RIMBP3B, KLC2, CFH, TMEM240, STAMBPL1, PRSS35, PDGFB, TRBV12-4, CHADL, PTGES3L-AARSD1, ALX3, PKD1P5, TCF19, MYO5BP2, LUZP6, KRT17P2, TMEM121, CAP2, DPF3,
GLYAT, RFX8, SEC14L1P1, USP35, SCT, SRXN1, DNASE1L1, OVCH1, XPNPEP2, SERPINE2, GLI1, CNOT6LP1, CGB5, DKK2, STS, ANGPTL4, SNRPGP14, PTX3, SERPINE1, HRAS, ACKR3, LPAR3, NKX3-2, G6PD, GRIA4,
VSIG10L, ARMS2, GNAI1, ATE1OSP, SH3PXD2B, PIMREG, SNX33, GABARAPL1, TSPAN15, PALLD, BDKRB1, OXTR, TEKT3, RBAK-RBAKDN, LCE2A, PCOLCE, RPL23AP47, RPL23AP25, INTS4P2, MGAT3, HSPA8P4, CYP26B1, NBPF3, NT5CP1, TMEM178A,
MT1P1, CDR2L, INSL4, IL17B, SUGCT, PTH1R, HMGB1P14, MLN, ZNF865, WDR88, VN1R81P, SLC12A8, TST, PARD3B, ANXA6, PAPSS2, CNRIP1, NR0B1, TMED6, SLC7A3, KDELR3, CFAP58, PRICKLE2, SIX1, DKK1,
TMEM51, UMODL1, MARCHF10, FAM47E-STBD1, COL12A1, SLC6A10P, TAF7L, CA9, ACTN4, GRID1, ARL9, FAM20C, CDCA5, CLMP, ALK, SEMA3B, ESPNL, CREB3L1, THAP8, HOXD11, AMH, BANF1P2, EXOC3L1, MAMDC2, ZP1,
C1GALT1P2, B3GNTL1P1, MTSS2, ANKRD53, CLDN1, KHDC1L, DPYSL3, RUMY4, C1QL4, C1S, GJC2, HSPB6, SPATA24, TBX1, GPR39, MYL9, HOXB2, PFN1P10, SPON2, FCF1P2, KCTD4, FGFR4, CSPG4P5, ERICH6B, IL31RA,
KCTD14, OLR1, HMGN1P3, HSD17B6, ITGA3, BCL2L2, GUCY2F, CRAT, GPR20, ARHGAP20, POC1A, CXCL1, COL7A1, SRRM5, COL11A1, DACT1, TLCD3A, SNX18P12, ALG1L9P, INHBB, PYY, RARRES2, KLHL17, FBXL9P, CDK3,
CATSPERQ, TGFB2, ABHD17C, COX4I1P2, IL37, PRADC1, FARP1, HIGD1AP11, ENPP7P4, ANTXR1, DSTNP1, ALPK2, SERP2, KCNH5, LRFN4, SYNC, PTGS1, MIR1199, ME1, THY1, NEURL1B, PLOD3, GALNT10, FOXD4, OGFRL1,
ADRA1B, MED28P3, GATA3, CCDC106, PSCA, CSRP1, HS3ST5, TMEM200B, TSPAN2, ANLN, SLC1A7, CHN1, SNX18P26, PTK7, ZNF37CP, GOLGA2P8, MAP6D1, TM6SF2, NCAPG, AMIGO3, CHPF, DKK4, CLDN24, CGB1, NUP210P3,
MTAPP2, UBE2S, DENND2A, KIF17, GNMT, C1R, OVGP1, RCAN2, ROR2, SPDL1, NAB2, HMGB3P24, MBOAT1, EPS8L1, LTBP1, LOC102723475, SSH3, STBD1, NTN3, SYT15, RAET1G, RGL3, INHA, ITGA5, ADRA2C,
SOX15, C9, CYTH3, FDXR, UBE2FP1, RPL23AP1, CDK15, ABCC6P2, RPS12P31, STARD13, TWIST1, CAVIN1, ZCCHC18, REEP4, BCL2L2-PABPN1, MMP17, CYP39A1, SEMA7A, NPY, ENTPD7, TMEFF1, GIPC3, CORO7-PAM16, KRTAP4-12, EHD2,
IFNWP2, NLGN2, TMEM204, IL20, CYP2F2P, RARG, FBXO39, IFNWP19, ADCY6, TRIM62, SMTN, PADI3, HAND2, XBP1P1, SOD3, ZNF205, ARID3C, PTGER1, GALR2, FGF7, CYP1A1, SPAG5, EHD3, SNX18, KIF26B,
CHL1, GSTT2B, ETV7, ARSJ, IKBIP, HOXA1, EPAS1, SLC34A3, CTHRC1, NECAB3, DNAI3, CYP27B1, HOXD10, ALKAL1, FAM167A, NAGLU, ARHGAP6, UNC5B, FAM86JP, BMP10, MMP11, SH3GL1P3, GADD45B, CAMK2N2, ADAMTS8,
TRPC3, CNN1, NOX1, MYBL2, TMEM87B, SLC9A5, NUDT4P2, ABHD16B, NDUFAF4P3, RTL8B, EFEMP2, KRT83, RAB32, TRABD2B, TRAIP, LIMCH1, CST1, BMP1, PCGF2, FKBP10, NUAK1, TICAM1, GREM2, CNTNAP1, AQP1,
CDC45, GPR176, MYL12BP1, LMO7, DIRC3, KLHL2P1, CCR3, BAMBI, CATSPER1, HSPB7, KRT34, COX6CP13, PLK1, SPATA25, NKD2, LRRC32, NANOS3, PF4V1, C2CD4C, ZSCAN23, REEP2, ISY1-RAB43, SIRT4, TCAF1P1, DIP2C-AS1,
PPP1R14B, EPHX1, UPK2, CTRB2, ARMC12, NEXN, DMPK, CEL, PEDS1-UBE2V1, WNT5A, COPZ2, FSIP1, INPP5J, NPC1L1, SPMAP2L, VDR, RRM2, HMCN1, BMERB1, NPY4R2, PSG5, CCND1, OSGIN1, PRR22, TRPA1,
SCN3A, LRRC71, NPY4R, OSMR, TENT5B, MT2A, IRAG1, EDNRB, PLEKHA6, TOB2P1, CACNA2D1, KITLG, COL6A4P1, RCN3, SYNPO, DRAM1, HBG1, HHAT, IER3, GOLGA8O, NACC1, SHROOM2, PXDC1, NCS1, UNC5C,
B3GNT9, RPL23AP88, ASPHD1, OR2S1P, COX5BP7, TMEM130, DUXAP1, TMEM200C, ACOX2, LRRC24, GSTM5, RP9P, PRSS12, A4GNT, FNDC11, SCARF2, HEPHL1, PLCB3, EXO1, MDGA1, FOXD1, FOXQ1, SPATA18, YAP1P1, ADORA2B,
FIBCD1, HOXA2, IMP3P2, ARHGAP23, MAGED4B, SNPH, RNF25, PCDHGB5, SGCE, RPL39P18, SLC45A2, CYCSP24, PMS2P10, FAM86HP, PCSK6, EPHB3, TMEM59L, AJUBA, TMEM190, LTK, ZNF239, ETHE1, HRCT1, HSPB8, SUPT20HL2,
DYNC2I2, ADAMTSL4, CAVIN3, CXCL14, MPRIPP1, PCDHB17P, SGIP1, NME1-NME2, CT62, CCDC150P1, FNDC1, SPATA45, ABCG4, ITIH3, PLXNB3, PAQR4, ITPKA, MYOZ1, PSG3, CENPB, AOC3, FZD8, UBE2C, PCDHA2, FGF9,
ANGPTL2, MMP14, DPP4, OR1J4, RRAS2, NXPH4, WNT2, CCNP, MTND6P21, RET, CPLANE2, DPY19L1P2, SMIM13, SRF, FSCN1, MRM1, DHFRP1, XG, OXCT2P1, CXCL6, GBX2, KIFC1, SLC45A1, CTU1, INPPL1,
PAOX, HKDC1, ATP6V1B1, CSDC2, LVRN, BTNL10P, PALM3, PODN, CCDC74A, UBTD1, OPN3, MTCL1, CLCNKA, SERPINC1, C1QTNF9B, SPR, RPL35P6, LPAR1, RIMBP3, PCDHGB2, COL14A1, CDKN2C, BMAL2, GCSHP3, CCN4,
GNG11, EBF3, CSPG4P10, IFNE, SHANK1, COL4A5, FGF20, PLA2G12AP1, HSBP1L1, SH2D7, LRP5, GMNC, PDF, ANXA8L1, CTDSPL, MT1A, SH3RF3, MYADML2, C11orf16, ST3GAL4, KCNV2, TBC1D3P5, MC1R, DRP2, SLFNL1,
RRH, PERP, FZD9, FIBIN, TMEM158, MICB, ADGRL4, EGFR, AZIN2, CCDC68, VANGL1, GAS6, STC2, HOXA10, ERF, MYO1B, LARP6, RHOC, HOXB5, TSSK6, HUS1B, GSTM1, MKRN6P, SLC10A3, CDR2,
DNAJC19P5, IQGAP3, DPYSL4, ZNF705EP, ANK1, ADAM9, ZNF628, GCLM, CERCAM, ISOC2, TAX1BP3, KCTD5, RNF208, FOXC1, CES1P1, ECM1, RCVRN, RGS20, HOXB3, OXCT2, BAG3, ATP5MF-PTCD1, B3GALT2, RIBC1, UBQLN4P1,
COCH, PRB1, FAM86B2, MXRA5Y, BRSK1, HNRNPA3P12, S100A2, ARR3, MMP2, FHL1, PCDH18, TNFSF18, PSRC1, OSR2, HHIPL2, MAGEB17, PHB1P6, GPRC5D, FSCN1P1, GLP2R, CDRT15L2, ASS1P12, DMRTA1, PCDHGA3, KRT80,
PFN1P8, SCX, CCDC192, CCNB1, ARSI, TWIST2, TOR4A, GNG13, CFAP184, ZBTB12, FER1L6, MGLL, MSX2, MKX, LATS2, NR2F1, COLEC10, PRR16, ZBTB49, GRPR, NKX2-3, EVC2, DBNDD1, EPHX4, HASPIN,
TRIP10, TAFA3, PCDHGB1, NTF4, PADI1, DND1P1, SYCE1L, SLC49A3, MEX3D, PVRIG2P, SLC15A3, IGSF23, PAGE2B, PCSK4, SAMD11, CYGB, GRAPL, CBLN3, CXCL8, VSIG8, RRAD, UBE2CP2, TMED7-TICAM2, ULBP2, INAFM1,
F8A3, CHSY3, OR2K2, IL11, SMAD7, CRACD, RASA4DP, VSTM2L, THSD4, PLSCR4, LZTS2, NOTUM, RHOV, KLF5, SGCD, PRKAR2B, GJD3, CAB39L, SMIM3, NES, COL4A1, GDF1, YY2, JCAD, FBXW10B,
HSF2BP, PLAC9, DOK7, MCAM, ANO2, RAB40A, PERM1, MTX1LP, ITGB1P1, NXPE2, MGARP, OTOGL, CLDND2, CYP26C1, EIF3KP1, ATP5MC1P4, CATSPER3, ACER2, BTBD8, SLC12A4, ERLEC1P1, NETO1, F2RL2, ANKRD34A, P4HA2,
DGKI, CEMIP, CHRNA10, TEX19, PXDN, SH2D5, SLC67A1-AS, CAMK2N1, SEMA3A, LAMA2, KIF2C, TFAP2A, CNTF, DPY19L2P5, TSTD3P, RTP3, ETNK2, SLC26A10P, ATP10A, PARVA, PODNL1, B4GALT2, ZDHHC20P1, LHFPL6, TPBG,
HES4, IGFBP5, EGFLAM, CEP131, NHERF2, LRP11, CCDC107, KLHDC9, LOXL1, TNFRSF11B, HOXB4, RHEBP2, YAP1, ACTG1, KRT18P34, PFN4, DCST1, MATN3, OSR1, GAL3ST2, DOK4, SRRM3, SLC22A14, TMEM26, AHNAK2,
TGM2, ELOVL2, LRRC75B, SLC22A4, P3H2, PSG1, EFNA2, KRT18, USP50, DAPK3, MITF, RPSAP70, NDST1, BDKRB2, KIF23, OR7E7P, LTBP2, POPDC3, CD248, EDIL3, SCUBE1, LRRC17, MTCL3, SMCO2, ADM,
PWP2, CDK1, CASKIN2, HK2P1, ABCA4, OR2B6, ADAMTS7, ITGA1, PRX, ALG1L6P, KCNIP3, TMEM115, TP53I11, PRCD, PYROXD2, TCP11, KIF4A, ZNF214, H2AB3, SLC22A31, ZNF285BP, HNRNPA1P16, EPS8L2, ZNF560, ZNF229,
KARS1P2, MXRA5, PSG9, GRIN2D, HOXA11, DUSP8P5, RAD21L1, PGM5P4, MYLK, RPS9P1, OR1F1, NQO1, MELK, ZNF603P, PLCD3, CHAC1, GSG1L, NAGS, FBLIM1, SH3BP4, KIRREL1, UBA52P6, LAMC1, WNT9A, ADCY3,
PLK5, PKP3, SVIL2P, SMIM1, ZBTB45P1, GPR78, KRT8P14, LGR6, TMCO4, TYRP1, TMEM217, SERINC2, ADAMTS2, SCNN1D, LGALS1, HSFX2, RPS21P1, KCTD17, CD276, SLC41A1, COL4A6, RPSAP72, NIPAL4, TRIM26BP, SHB,
PEAR1, PITX1, CDC50CP, ADRB2, TSHZ3, MEIS3P2, IGFBP4, RASL11B, EVA1B, ANKRD35, GBGT1, UFSP1, ANKFN1, MYBPHL, KIF7, DENND2B, A4GALT, DLX1, TSNAXIP1, RIBC2, SIX4, RAET1K, EPHA5, TICAM2, AMOTL2,
APOBEC3B, TEAD4, CDC42EP5, GPR63, MYO1H, ID3, F2R, BTBD16, ITGA2, THAP12P8, LRRC15, MEIS3P1, PDCD1LG2, GDNF, LAYN, TXNDC2, KCNN2, GJA3, TGFBR2, HOMER3, PCDHB7, AHRR, DDI2, EPO, RGMB,
EVA1A, IGFBP3, CTBP2P8, HEBP1, HS3ST3A1, KRT39, SLC44A3, VASN, TTYH3, PRNP, S100A5, WLS, FHOD3, TPX2, FLNA, INTS4P1, ISL2, DKKL1, WASH4P, OLFML1, BUB1B, DDIT4L, SLFN12, FSCN2, NCKIPSD,
AREG, HSD17B1P1, PKNOX2, TEAD2, BMPR1AP1, PTMS, ABCB4, SLC7A11, ECEL1P2, TTK, FGF1, CCIN, OSBPL5, SNX25P1, SHANK2, RECQL4, IGDCC4, COL6A1, GGT1, HYI, DHX40P1, TMEM176B, PLPP3, AK4P1, CRIM1,
TNFAIP1, SCARA3, EEPD1, PSG8, HTR7, TK1, MAPK11, PRKG1, HMGB3P10, CEBPD, ADORA1, CAVIN2, DOLK, ARMC9, GALNT5, PKN3, RPL12P28, FSTL1, MRAS, CCNJL, WBP1LP2, APLN, MYOCD, PCDHA8, C1QTNF2,
HSPG2, DAAM2, TNFRSF21, DSCR8, PSG7, DCHS1, PKMYT1, FAM3C2P, FLT1, CLTB, CPED1, MYBPH, GGT5, IGFBP7, TPM4, PPME1, LURAP1L, NOMO1, CTF1, KIFC3, CXCL11, CCL27, SACK1D, PCNPP1, ANO1,
GPAA1P1, SYT9, PYY2, SPDEF, TSPEAR, TREML3P, KANK2, ANKRD2, PVR, PLXNB2, TRPV4, RBM24, FAM167B, PFN1P6, MYH8, SLC26A6, NTF3, PDLIM7, TRIP6, EBF4, ARHGEF28, PABPC1P4, FRZB, KRT17, HCN2,
SCN5A, BMP8A, KRTAP1-5, FRMD6, FOXE3, CORO2B, HOXD13, TBX18, HOXA9, SPEF1, ACTN3, ZNF579, SPSB2, CCDC87, SLC2A4RG, KCNF1, AURKC, NPM2, PHETA1, PKDCC, ACOT12, SLC2A10, HMGA1P2, RAB23, AK5,
PDE5A, SPOCD1, DAP3P2, CAPN14, ANKRD61, PALM2AKAP2, ZFPM2, H1-9P, TAGLN, PPP2R5B, DDR2, PDLIM4, FOXF1, FOXC2, PROS1, TGFBR3L, DEPDC7, SLC1A1, DRC11, TMEM200A, PRRG1, GLYATL1, TWSG1, CCDC8, LOXL4,
CBARP, SEPTIN8, B3GALT6, SHISAL1, CD9, VCAM1, EPHA2, OR1L8, PCDHGA12, TECTA, VWA2, QRFP, CLCP2, FGD1, TBX3, PCDHGA9, AP1S1, CLIC3, RAB3B, E2F7, TMEM132A, VCL, RDH10, MEF2B, ROM1,
RAI14, GALNT18, MMP10, VTN, NEO1, ZNF837, TFAP2C, ETV4, LYPD6B, TTC36, SARM1, TIMP1, SPEM1, WFS1, GTF2H4, LRP1B, GAPDHS, TRAM2, IQSEC2, ACTL10, LBH, BMP2, SLC2A1, ERCC6L, DBIL5P,
PCDHB15, SRPX2, BCRP3, RAB43, DNASE1L2, NECTIN2, POGLUT2, VEGFD, POM121L9P, PCDHB8, ZNF833P, INHBA, TLE6, NPAS4, STK32B, KLF14, STC1, KRT19, SLC25A1P5, CILP2, SMIM2, KDM4D, PBX4, CLCNKB, AEN,
POU4F3, PLAT, IQSEC3, RPLP1P11, CCDC71L, CDC20, TEX22, KCNS3, FN1, RHOD, PELO, IER5L, SECTM1, SHLD2P3, ZNF668, MICU3, SLC25A10, SPRY1, SOBP, PACSIN3, FAT1, CORO6, TNFRSF10D, TEX14BP, EFEMP1,
ITGA8, CCDC74B, COL1A2, IRS1, TLN2, SNRPCP3, FGF17, PLPP7, GOLGA8VP, VN1R42P, DAB2, ENPP7P10, E2F8, APBA2, CALML6, ATAD3A, SH2D4A, EXT1, IL15RA, TMEM176A, HBBP1, PAX9, ADAMTS7P1, HBG2, CCN1,
PRDM6, FAM53A, CPZ, SCML2P2, DPY19L2P4, NGF, TNS2, THBD, PCBP4, COL18A1, PTGFR, SDC2, TMEM54, LAMA5, ATOH8, ACVR1, H2AB2, FTH1P19, CCDC102A, P2RX6, TPM1, ITGB3, RRBP1, TGFBI, PRR25,
PROSER2, HTRA1, PTPRM, CYP2S1, NUDT4B, NID2, HPX, ZNF503, KCNE5, B4GALNT1, ADM5, CDH11, SAPCD2, CNOT12, MSLN, BCL9L, PLEKHN1, LUM, BCL3, HSPB1, RPL29P19, SHC1, CSF1, DDAH1, TUSC1,
OR5BA1P, PRSS22, INA, PKD1P1, HOXA5, OR51J1, ARHGAP18, TFE3, GDF6, FAM86FP, COL8A2, TRBV26OR9-2, F7, PRDM1, MCTS2, CSPG4P11, FAM131C, RTL3, NLRP14, VIT, SLC27A6, RSL24D1P6, LRCH2, ZNF324B, KRT33B,
ZFP69B, CAPN9, UBQLNL, FBN2, SSC5D, ACTG2, HSPA12A, KCNU1, LIF, RPL23AP60, KRT87P, DUTP6, SGSH, PLXNA1, RPL23AP80, INSC, TP53I3, BORCS8-MEF2B, MUC12, TAC3, GPC1, TMEM255A, SLC6A9, TEAD1, JOSD2,
BEND3P2, MYH13, RAB41, PXT1, ZNF488, FLNC, FBXL19, IPO8P1, EDN1, EYA4, LHB, PHLDA3, AKR1E2, GYG2, PCDHB18P, LOXL3, PLPPR2, TMEM119, FAM209B, KCNK12, CYP2T3P, LTBP4, RAB11FIP5, RACGAP1, CYS1,
MLF2, DLX2, KRTAP1-1, CMTM1, LCAT, CDH20, RAI1, HGF, FKBPL, MEIS3, SLC35F3, ULBP1, NCEH1, SALL1, HLX, GKN1, TMIE, NT5C1B, FBLN7, IGF2, PCDHA3, LEF1, F10, VAT1L, CBS,
ITGB5, TGFB1I1, TACR1, MARK2P9, IGFBP6, SMAD6, CALD1, ST3GAL5, SPATA9, ZSWIM4, MAP3K6, SYTL5, ULBP3, OR5C1, MGAT5, FZD7, HGFAC, RHOBTB1, BOK, COL4A2, NFATC4, TBC1D3D, GDF5, GSTA1, SKOR2,
GLIS3, PRELID1P4, HOXB7, SMIM10, CD274, PCDHGA4, FNDC4, LYARP1, HCG4B, SLC9A1, FOLR1, LAMB2, RNF224, INS-IGF2, HOXD4, CDCA2, RPL23AP24, SOAT2, MXRA8, CNIH2, GPR153, CCNA2, PHLDA2, TRMT61A, BATF3,
OMP, FRMPD2B, CUEDC1, PDZRN3, BOLA2P3, CHST15, POFUT2, BNC1, CNN2P9, TRPM2, ICAM5, LYPD1, TMTC1, MYLK2, NACAD, TSPAN9, PGAM5P1, TMEM191B, ABCG2, IL36R, TSPAN11, KLHL29, ADAM33, CD163L1, MYEOV,
TGM1, FBXO10, PFKP, SLC35B2, ZNF575, MDGA2, LIMS2, HMMR, NUDT18, SHC3, GPR150, ABHD4, GPR68, RFTN1, FOXL2, RPS2P32, H3-7, HMGA1P8, CHCHD4P3, ITGB1BP2, SNX7, SQOR, WFDC1, PURG, COL5A1,
TRAF4, C1QL1, CLSTN2, HCG9P5, HEG1, HSFX1, PRXL2B, SPSB1, MICALL2, SLC39A13, PLGLB2, CPNE7, LKAAEAR1, DPH3P1, ZNRF2P1, ASF1B, ZNRF2P2, CORT, FHL3, TMEM52, ALCAM, FAS, DYRK3, GLIS1, CDKN2B,
PAMR1, CTAGE1, FAM43A, GIPC1, EID2, ANPEP, HNRNPLP1, INMT-MINDY4, KYNUP2, TUBB3, GNG12, SLC38A12, LIMS4, SAA1, ARHGEF19, SVEP1, EDA2R, LRP3, VIM, BGN, DFFBP1, SMOX, MAGOH2P, SYPL2, NPFFR2,
LOX, PRB3, SCGB1A1, NID1, RRAS, HTRA3, SPDYE12, GJA1, MYOF, MT1JP, ANGPT1, ADAM19, HPDL, TMEM191A, ZNF536, TCF21, JAM3, POGLUT3, FSTL3, LRRC73, H3P4, MT1E, PCDHA1, LRIT3, FBLN1,
NPM1P9, SLC25A15, LHX4, NCAPH, CEACAMP10, DLL4, PTGDR2, PCDHB6, INMT, PAPPA, FZD1, ARHGAP39, ZDHHC1, GLTPD2, EPB41L2, ABLIM3, RPL39P34, MTND5P1, ELF4, PFKFB4, TSPAN4, SLC20A2, CITED4, AFAP1L1, POM121B,
SHCBP1, KRT81, NSG1, MMP1, OR2S2, PCDHA7, MRGPRF, PCDHB10, PLEKHO2, LRRC59, SLCO2A1, TMEM198, ZACN, FEZF2, SLC35D1, PROZ, SLC14A1, PTN, UBE2Q2P16, CTU2, MAMLD1, MUC1, ADGRA2, GPR75-ASB3, CTIF,
THAP10, CABLES1, DNAH5, KCNH1, AURKA, COL10A1, LMNB2, NIBAN2, SHBG, ACTRT3, EXTL1, LYPD3, SLC16A6, RPL7AP28, ADAMTS12, PM20D1, UPF3AP2, ZNF878, CEND1, COL5A2, RECK, GPC4, IGFBP1, NKAPL, ZBTB47,
IP6K3, ADAMTS19, C8G, TIMM8AP1, RCOR2, CCDC54, CBR3, COX7A1, CYCSP34, LRRC66, P4HA3, FAM171A2, FKBP7, SULF1, SPDYE17, EPYC, RASGRF2, CD177, PTGES, PYCR1, SORBS3, PFN1P12, CDC42EP2, MMP12, RHBDL1,
CDRT15, LMO7DN, ARTN, H2BW2, MUSK, APBA1, FAM187A, COL1A1, CIB2, SLC2A12, SMLR1, FBXL7, NOX3, GPR37, GAPDHP45, MTCYBP21, TAS2R1, REP15, CPA6, EGLN1P1, TMEM117, ACKR4, GIP, ACSM4, PDE1C,
HIC1, PRRT1, MFRP, FAT4, TBC1D2, NAT14, LOXL2, PCDHGA7, CSNK2A3, FJX1, TSLP, PITPNM2, ACTA2, PAPPA2, TBX2, TIMP2, PPIC, FNDC10, SNTA1, FBLN2, CHRM2, HGH1, RPL36P4, CES1P2, PLAU,
TSPAN17, RPL23AP67, FRMPD4, AMBP, PTPRK, ADCY9, NLRP10, SHISA4, PPAN-P2RY11, COL6A2, PANX1, LRRC3, KRT4, CENPA, PDGFD, ZNF311, OR2AG2, ADAMTS9, AMIGO2, USP41P, ZNF512B, TMEM238, GLI2, NTSR1, AEBP1,
CBLN2, SERPINH1, TOX2, HOXA7, MAMSTR, PPP1R3C, HBE1, IL24, TRIM74, NPPC, DAB2IP, MINAR1, SLC66A1LP, HNRNPCP1, GPRIN2, MOXD1, CNTN4, ARRDC4, BMS1P11, CCDC188, OR51B4, PLPP4, TMEM47, GBP3, SAXO4,
BCL2L12, HSD17B2, PLEK2, KRT86, CAND2, MADCAM1, LRP4, KCNG2, CDKN1A, IL12A, FZD2, SDC1, BMS1P10, PLA2G3, BHLHA15, CTSK, TRIM32, FGFRL1, SEPTIN14P2, RPS3AP53, BNIP3P11, TCAF2P1, ADCK5, ZNF804A, NT5E,
EDN2, TXNRD3, ZCCHC24, TBC1D3E, SLC16A2, SAPCD1, CDC25A, TPST1, SLC16A3, ENG, ENDOG, EFCC1, GPR137B, RPS6KA2, HOXD3, IGLV5-52, PMP22, PDLIM1, TMPOP2, FERMT2, PRR7, MARVELD1, MRC2, MT1L, SYS1-DBNDD2,
SOCS1, RAB3A, LAMA4, HIPK4, SMPD1, SLC39A7, IL4R, PAICSP1, CHRM3, PLEC, MAB21L2, GAS2L1, SOX30, GLRB, TEK, CLEC11A, NPW, NPR2, OPN1SW, FGF2, TEAD3, RAB7B, PCDHGB7, CFAP45, LBP,
PCDHGA11, VEGFC, GPSM1, TBC1D3C, MCF2, ZG16B, LMNA, SRPX, TREML4, MMP3, GARIN1B, FZD6, FAM222A, CCDC3, STEAP3, GPR75, GGN, BAIAP2L1, BNIP3P4, MASP1, KBTBD11-OT1, MAFK, STEAP1B, BFSP1, FOSL1,
PDGFRB, APCDD1L, CHPF2, AVEN, KISS1, CYSRT1, CLIP3, BNIP3P5, CDCA8, SPRY4, HOXA4, SLITRK6, CEP55, DBN1, SLITRK1, WNT5B, NUTM2A, ZNF469, PDGFRA, ZNF319, STPG3, PRL, LDOC1, CDC25C, HSPB1P2,
RSPO1, GPR3, NPB, CLCF1, CRISPLD2, CCDC89, TMEM256-PLSCR3, SKA3, CALHM2, TSPAN12, ZNF887P, OR7E102P, DEPDC1, RBPMS, SNED1, ACOT1, ASIC1, SELENOM, ETV2, ISCA1P4, EMP1, ZSCAN12P1, PBK, GARIN1A, TFPI2,
GBP1, LRRC46, OR1J2, KRT7, TMEM179, PRPS1P2, FNDC8, RAP2CP1, SCAF1, MB21D2, CDKN2A, SYDE1, GCK, SERPINB8
